Organism: Homo sapiens
Source: Enrichr library lncHUB lncRNA Co-Expression
Set type: genes whose expression correlates most with the named gene across public RNA-seq samples
Resource: https://amp.pharm.mssm.edu/lnchub/

Genes (100):
- MYBPHL (myosin binding protein H like)
- EPHX1 (epoxide hydrolase 1)
- STAR (steroidogenic acute regulatory protein)
- SMIM10L2B (small integral membrane protein 10 like 2B)
- FDXR (ferredoxin reductase)
- INSIG1 (insulin induced gene 1)
- TMEM212 (transmembrane protein 212)
- ZMYND15 (zinc finger MYND-type containing 15)
- EFCAB12 (EF-hand calcium binding domain 12)
- CACNA2D2 (calcium voltage-gated channel auxiliary subunit alpha2delta 2)
- HGD (homogentisate 1,2-dioxygenase)
- ACAT2 (acetyl-CoA acetyltransferase 2)
- CBR1 (carbonyl reductase 1)
- MAP3K15 (mitogen-activated protein kinase kinase kinase 15)
- RGN (regucalcin)
- MYH4 (myosin heavy chain 4)
- C8G (complement C8 gamma chain)
- MGARP (mitochondria localized glutamic acid rich protein)
- NUDT7 (nudix hydrolase 7)
- IDI1 (isopentenyl-diphosphate delta isomerase 1)
- AMHR2 (anti-Mullerian hormone receptor type 2)
- BORCS7-ASMT (BORCS7-ASMT readthrough (NMD candidate))
- C4BPB (complement component 4 binding protein beta)
- CCDC69 (coiled-coil domain containing 69)
- SDSL (serine dehydratase like)
- NDUFC1 (NADH:ubiquinone oxidoreductase subunit C1)
- SERPINA7 (serpin family A member 7)
- PGRMC1 (progesterone receptor membrane component 1)
- TRIM74 (tripartite motif containing 74)
- LDLRAD1 (low density lipoprotein receptor class A domain containing 1)
- LRG1 (leucine rich alpha-2-glycoprotein 1)
- VTN (vitronectin)
- POR (cytochrome p450 oxidoreductase)
- ITIH4 (inter-alpha-trypsin inhibitor heavy chain 4)
- TM7SF2 (transmembrane 7 superfamily member 2)
- GNRHR (gonadotropin releasing hormone receptor)
- C1orf87 (chromosome 1 open reading frame 87)
- VNN3P (vanin 3, pseudogene)
- DNAI2 (dynein axonemal intermediate chain 2)
- FH (fumarate hydratase)
- CYP11A1 (cytochrome P450 family 11 subfamily A member 1)
- ERG28 (ergosterol biosynthesis 28 homolog)
- AS3MT (arsenite methyltransferase)
- HRG (histidine rich glycoprotein)
- AMDHD1 (amidohydrolase domain containing 1)
- MMAB (metabolism of cobalamin associated B)
- CDHR3 (cadherin related family member 3)
- GSTA3 (glutathione S-transferase alpha 3)
- FDPS (farnesyl diphosphate synthase)
- B3GALT2 (beta-1,3-galactosyltransferase 2)
- GHRHR (growth hormone releasing hormone receptor)
- ERICH5 (glutamate rich 5)
- CES5A (carboxylesterase 5A)
- HMGCR (3-hydroxy-3-methylglutaryl-CoA reductase)
- LINC02898 (long independently transcribed non-coding RNA 2898)
- ZNF275 (zinc finger protein 275)
- CYP21A2 (cytochrome P450 family 21 subfamily A member 2)
- TRIM55 (tripartite motif containing 55)
- UGT2B4 (UDP glucuronosyltransferase family 2 member B4)
- CFAP65 (cilia and flagella associated protein 65)
- HCRTR2 (hypocretin receptor 2)
- VWA3B (von Willebrand factor A domain containing 3B)
- SLC13A2 (solute carrier family 13 member 2)
- LRRD1 (leucine rich repeats and death domain containing 1)
- FDX1 (ferredoxin 1)
- SNTN (sentan, cilia apical structure protein)
- XKR3 (XK related 3)
- TTC39C (tetratricopeptide repeat domain 39C)
- SIRT4 (sirtuin 4)
- SLC35F4 (solute carrier family 35 member F4)
- SLC26A9 (solute carrier family 26 member 9)
- CLRN1 (clarin 1)
- CREB3L3 (cAMP responsive element binding protein 3 like 3)
- FAM216B (family with sequence similarity 216 member B)
- GOT1 (glutamic-oxaloacetic transaminase 1)
- INHA (inhibin subunit alpha)
- EBP (EBP cholestenol delta-isomerase)
- ASGR2 (asialoglycoprotein receptor 2)
- GUCA1C (guanylate cyclase activator 1C)
- SERPINA5 (serpin family A member 5)
- TM4SF5 (transmembrane 4 L six family member 5)
- AMBP (alpha-1-microglobulin/bikunin precursor)
- C5 (complement C5)
- GSTA1 (glutathione S-transferase alpha 1)
- APOC2 (apolipoprotein C2)
- MSMO1 (methylsterol monooxygenase 1)
- NR0B2 (nuclear receptor subfamily 0 group B member 2)
- SCARB1 (scavenger receptor class B member 1)
- NDUFAF1 (NADH:ubiquinone oxidoreductase complex assembly factor 1)
- ECT2L (epithelial cell transforming 2 like)
- GOLT1A (golgi transport 1A)
- CCDC197 (coiled-coil domain containing 197)
- DTHD1 (death domain containing 1)
- LEPR (leptin receptor)
- GRAMD1B (GRAM domain containing 1B)
- FGL1 (fibrinogen like 1)
- GLTPD2 (glycolipid transfer protein domain containing 2)
- RNASE11 (ribonuclease A family member 11 (inactive))
- CCDC38 (coiled-coil domain containing 38)
- KIAA2012 (KIAA2012)

Set: LINC00332
